# NCOA3 (nuclear receptor coactivator 3)

Organism: Homo sapiens
Source: ChEA3 tissue library, upper GI
Content: genes co-expressed with the factor in samples of this tissue

Co-expressed genes (300):
CNOT1, UBQLN1, EGFR, ADAR, RP11-598P20.3, PAX7, ATP1A1, SCD, RP11-5P18.10, SUMF2, MYOF, COL17A1, ALG1L6P, LAMA5, RP11-262H14.5, GTF2IP4, AARS1, RP5-961K14.1, MMP14, DUSP5P1, ATRN, PACSIN3, EMX1, DEFB126, PKDREJ,
GEMIN8P4, CAPN1, SSTR5, HOXD12, AC018641.7, AC090945.1, OR7C2, MTX1LP, RP4-641G12.4, TSSK6, ABHD17AP4, GTF2IP5, HOXC13, ALX4, C1QL4, SLC25A5P5, ITGA6, CDC25B, HNRNPA1P59, RP11-146E13.5, ZNF572, NEK2P4, HOXD11, MTSS2, FASN,
KCNJ5-AS1, FERMT1, PKM, BTBD16, CCDC187, VAX2, HMX1, ANXA2P1, FAM53A, PADI3, RP3-323B6.1, KRT74, SLC9A3P2, VN1R20P, IRX2-DT, IARS2, TIGD3, GJA3, RP11-989E6.13, RCC2, WNT3A, PSPHP1, KCNH4, SLC7A8, TEX19,
NUTM2F, CS, TP53TG5, MSN, PRPS1P2, ULBP3, TLX1, INHA, ISY1-RAB43, TAS2R38, B4GALT5, HNRNPK, IQGAP1, EIF3C, EN1, H2BW1, BNIP3P11, CAPRIN1, FOXM1, OAS3, TRRAP, EIF4H, SLC38A2, KRT9, PDIA3,
AHCY, LHX3, RP11-565P22.6, SRP9P1, ATP2A2, PPIAP9, HMGA1P8, GANAB, GDI2, SEPTIN9, CRYBB2, NUP210, HOXC10, YWHAZP2, RP11-458F8.1, XRCC6P2, NCAPD2, ITGB4, RP11-434D2.11, EIF4G1, TSSK5P, ESPNL, AC011290.5, RP3-525L6.2, LMNB1,
IFNL1, POLD2P1, KPNA2, RP11-500M8.7, YWHAG, TMED10P2, PRRC2B, SCRN1, ACTR2, RP11-274B21.4, KRT5, VSX2, ST13P4, HSFX1, PRKDC, RAI1, RANP1, HDGF, CDH3, RP11-540B6.2, FAM201B, IARS1, AJUBA, CCDC71, ANKRD63,
NUDT4B, NUDT4P2, TKT, AC078899.1, EEF2, GARS1, ISG15, MARS1, WNT7B, CTC-308K20.3, HNRNPA1P26, RP11-343C2.11, PRNP, ARF3, RP4-730K3.3, VSTM5, BNC1, XRCC6, FBXW11P1, PCNPP1, RP11-603B24.2, G6PD, ARTN, WNT8B, RP11-423F24.3,
YBX1, NONO, GRIN2D, AL021546.6, TPX2, MYBL2, IRAK1, ZNFX1, ELF4, CCT5, ANLN, UGT1A3, POM121, SAR1AP1, SLC39A14, PRR25, MFN2, GOLGA8K, TP63, UGT1A2P, IQCJ-SCHIP1, GOT2, RPS2P5, LGALS3BP, KLK6,
LMNA, ALPP, MTMR8, WNT10A, TVP23C-CDRT4, SLC1A3, WARS1, POTEF, PABPC1, TRIB3, RP11-390G14.1, RP11-108O10.8, ASS1, FZD6, ATOH7, ATXN2L, HNRNPA3P10, ANKRD52, RPN2, YBX1P2, SF3B3, HTR6, HSPE1P3, CTB-52I2.4, LPCAT1,
RPL7A, MYH9, GSR, TRIM6-TRIM34, RP11-216L13.21, USP32P3, LAMP1, SNRNP200, DLST, MTCL2, UGT1A6, NUP188, TPM3, HSPA9, PDLIM1, RP11-61N20.3, RP11-571M6.15, KHSRP, EIF5A, SERPINB5, CRYZP1, UNC13D, OXCT2, SLC25A5, AC005336.4,
SSU72L5, ILRUN, HOXC9, PSPH, VOPP1, RAPGEF1, MMP13, AP2B1, ANXA8, DDX60, GLUD1, KRT8P14, RPL9P29, APH1A, TPD52L2, PPP1R26, ATP5F1B, RANGAP1, SENP3, HOXD13, TEX261, PLS3, ZNF768, CYP2F2P, SEC16A,
NAP1L4P2, TBL1Y, SHMT2, IGLV5-52, ADAM10, PSAT1, STAT1, TUBB8P1, HDLBP, ITPRID2, CSE1L, RP11-293I14.2, CHCHD2P8, EEF1A1P16, HMGA1, RP11-761N21.2, SLC3A2, HSPE1-MOB4, PRPF8, SLC39A1, KLK14, HIRA, PFN1, TOP1MT, CHMP4B
